Organism: Homo sapiens
Source: ChEA3 tissue library, heart
Content: genes co-expressed with the factor in samples of this tissue

Co-expressed genes (300):
TPM3P9, ARID2, ZNF660, MAK, NUP155, PSMD10P1, EBLN2, REST, SLX4IP, ZNF124, SETD2, PRR14L, ZNF134, ANKRD61, CNOT1, PRRC2C, ATP6V0A2, CBX5, ZNF93, TJP1, ZNF571, FIRRM, NUP153, HIVEP1, QSER1,
NIPBL, ZNF708, RBL1, BAZ1B, ZNF280C, MCM8, RP11-677M14.6, RNFT2, ZNF43, BRIP1, POU2F1, SLC35B4, SP1, GEN1, CCDC77, CASP2, ARHGAP32, RP11-589M4.4, DICER1, SIN3A, SENP1, RP1L1, TOPBP1, TET1, DDX18,
RP11-8L18.2, ZNF207, PAPOLB, CFAP221, ZSWIM6, WAPL, MASP2, NUP50, TCF20, TTC17, STIL, PRKDC, RP11-216N14.7, CTD-2339M3.1, ZSCAN25, DMTF1, RP11-598P20.3, ZNF107, EXPH5, ZNF552, RAD54L2, CTD-2010I16.1, BTBD18, ZNF280B, ANKRD45,
ZNF85, INTS4P1, RP11-369K16.1, WDR19, XRCC2, ACVR2B, AC021876.4, OFD1P17, PAXIP1, RFX7, DTL, POFUT3, DDX52, FGD6, DDI2, PHACTR2P1, NEMP1, SYNRG, FAT3, UTP20, SUV39H2, TIAM1, SKA1, CSE1L, TLK2,
ZNF730, SGPL1, MSH5, MDM4, KIF15, SLC25A39P1, ZNF623, TNKS, CHD8, KDM6A, RFWD3, MPHOSPH9, MED1, MTPAP, WNK3, CPAP, KIF18A, HNRNPRP1, ZNF236, ZNF799, RIMKLBP1, LRIG3, KIAA1958, ACSBG2, SCAF4,
ZNF792, HELLS, RP11-420K14.6, KMT2A, SENP5, RTTN, CSNK2A2, ZNF551, WDR35, ZSCAN12, H1-3, CKAP5, FAM234B, FRS2, FLVCR1, TIAM2, AGO1, SMC1A, BRAP, UGT1A1, EZH2, MRPL53P1, NCBP3, ANAPC1, KANSL1,
CSTF3, SFPQ, ZNF35, RP11-175P13.3, SIMC1, CEP95, LAGE3P1, BNIP3P17, CCDC138, LRP6, RPL7P25, BTBD7, BPTF, ZNF430, RP11-332O19.2, RPL12P11, MSL2, RBM12, DDHD1, PSTK, CSPP1, MLLT10, NUP160, ZGRF1, AADAT,
MTRFR, RP11-551G24.2, IPO9, CIT, RP11-792A8.3, JADE3, VEZT, ZNF587, RAD18, RP11-333E13.2, ANKRD17, KIAA0753, POLD3, ZSCAN16, LATS1, ZSCAN22, SAMD15, NRBF2P5, FUBP1, ZNF473, NR6A1, HELB, PTPN14, PRIM1, FBXW12,
RPL5P4, RAD51AP1, DDX55, RFC3, DCP1B, ICE2, PRDM1, RNF168, PIK3C3, KIF23, PELI2, NFYA, MEX3C, ZNF445, JMJD1C, DDIAS, SKIL, LIN54, DDX18P1, GSTCD, BRWD3, ZBTB34, SMARCAD1, KNOP1P2, HUWE1,
RP11-188C12.2, KSR2, TNRC6C, ZKSCAN2, ICE1, ZNF737, TET3, ZNF532, ZSCAN29, RAPGEF6, ZSCAN9, STRBP, TBC1D32, RPL7AP10, PDS5B, DCDC2B, ODCP, HTT, TTC34, EMC3-AS1, TRIM71, CCNJ, PRPF8, EXO1, KDM5A,
ATXN2, MINAR1, AC004076.7, ZNF195, AC079807.3, ZDBF2, PAPOLG, SRP72P2, ZNF678, ZNF714, POLE, GATAD2B, PTPN13, RP11-254B13.4, RNF152, FANCD2, CPSF3, DENND11, HACD3, DRC2, KIF24, ZNF681, MCM10, PRPS1P2, RP11-201O14.1,
APAF1, ZNF254, FLRT3, MTCYBP14, CBL, TRIM33, RP11-75A9.3, CTNND1, ALG8, RP11-503N18.5, ZNF426, TAF2, PRKD1, SLC60A2, ERCC6L2, ALMS1, WDHD1, NUP205, ZMYM4, RP11-330L19.2, POMK, PABPC1P1, MMS22L, OR7A5, GRIN2B

Transcription factor: ZNF852 (zinc finger protein 852)
